# Coffin-Siris syndrome 9

Organism: Homo sapiens
Source: Rat Genome Database disease ontology annotations
Evidence codes: IAGP association of genotype and phenotype

An Coffin-Siris syndrome characterized by mild intellectual disability, dysmorphic facial features, hypertrichosis, microcephaly, growth deficiency, and hypoplastic fifth toenails that has material basis in an autosomal dominant mutation of the SOX11 gene on chromosome 2p25.2.

Genes annotated directly (1):
- SOX11 (SRY-box transcription factor 11): IAGP from ClinVar; IAGP from OMIM; IAGP from ClinVar PMID:18992374; 2 more

Identifier: DOID:0070057
Synonyms: autosomal dominant mental retardation 27; autosomal dominant non-syndromic intellectual disability 27; CSS9; IDDMOH; intellectual developmental disorder with microcephaly and with or without ocular malformations or hypogonadotropic hypogonadism; INTELLECTUAL DISABILITY, AUTOSOMAL DOMINANT 27
Parent terms: is a autosomal dominant intellectual developmental disorder; is a Coffin-Siris syndrome
